# positive regulation of growth rate

Organism: Caenorhabditis elegans
Source: Gene Ontology annotations
Aspect: biological process
Evidence codes: IGI genetic interaction; IMP mutant phenotype

Any process that increases the rate of growth of all or part of an organism.

Genes annotated directly (21):
- arr-1 (Beta-arrestin arr-1): involved in, IGI with grk-2 PMID:15157420
- clk-1 (NADPH-dependent 3-demethoxyubiquinone 3-hydroxylase, mitochondrial): involved in, IMP PMID:14517217
- cng-3 (Cyclic nucleotide-binding domain-containing protein): involved in, IGI with tax-4 PMID:15530424
- grk-2 (G protein-coupled receptor kinase 2): involved in, IGI with arr-1 PMID:15157420
- hlh-14 (Helix-loop-helix protein 14): involved in, IMP PMID:14627726
- hpl-1 (Chromobox protein homolog hpl-1): involved in, IGI with hpl-2 PMID:16905130
- hpl-2 (Chromobox protein homolog hpl-2): involved in, IGI with hpl-1 PMID:16905130; IMP PMID:16905130
- kin-29 (Serine/threonine-protein kinase kin-29): involved in, IGI with lon-1 PMID:15840165; IMP PMID:15840165
- lon-1 (Protein lon-1;SCP domain-containing protein): involved in, IGI with kin-29 PMID:15840165; IMP PMID:15840165
- mboa-6 (Lysophospholipid acyltransferase 5): involved in, IMP PMID:18782225
- mca-3 (Calcium-transporting ATPase): involved in, IMP PMID:17343680
- mcd-1 (Modifier of cell death): involved in, IGI with dpl-1 PMID:17237514; IGI with lin-13 PMID:17237514; IGI with lin-53 PMID:17237514; IGI with mys-1 PMID:17237514
- ncr-1 (NPC intracellular cholesterol transporter 1 homolog 1): involved in, IMP PMID:10801441
- nhx-2 (Na(+)/H(+) exchanger protein 2): involved in, IGI with pept-1 PMID:12939266; IMP PMID:12939266
- pept-1 (Peptide transporter family 1): involved in, IGI with nhx-2 PMID:12939266; IMP PMID:12939266; IGI with daf-2 PMID:15155758; IGI with let-363 PMID:15155758; 1 more
- rad-8 (Reticulon-4-interacting protein 1, mitochondrial): involved in, IMP PMID:8169328; IMP PMID:8350650
- rbd-1 (RRM domain-containing protein): involved in, IMP PMID:14872060
- swsn-1 (SANT domain-containing protein;SWI/SNF complex subunit SMARCC2;SWIRM-assoc_1 domain-containing protein): involved in, IMP PMID:15280233
- tax-4 (Cyclic nucleotide-gated channel): involved in, IGI with cng-3 PMID:15530424
- trr-1 (Transcription-associated protein 1): involved in, IMP PMID:15068795
- unc-104 (Kinesin-like protein unc-104): involved in, IMP PMID:1710172

Identifier: GO:0040010
Synonyms: up regulation of growth rate; up-regulation of growth rate; upregulation of growth rate
Parent terms: is a regulation of growth rate; is a positive regulation of growth
